# Dilation of Virchow-Robin spaces

Organism: Homo sapiens
Source: Human Phenotype Ontology gene annotations

Increased dimensions of the Virchow-Robin spaces (also known as perivascular spaces), which surround the walls of vessels as they course from the subarachnoid space through the brain parenchyma. Perivascular spaces are commonly microscopic, and not visible on conventional neuroimaging. This term refers to an increase of size of these spaces such that they are visible on neuroimaging (usually magnetic resonance imaging). The dilatations are regular cavities that always contain a patent artery.

Genes with this phenotype in their diseases (24):
- NDC1 (NDC1 transmembrane nucleoporin): neurodevelopmental disorder with achalasia, polyneuropathy, and alacrima (OMIM:621328, 2/2)
- NIT1 (nitrilase 1): brain small vessel disease 4 (OMIM:621313, 6/6)
- RIN2 (Ras and Rab interactor 2): RIN2 syndrome (OMIM:613075, 1/1)
- PLXNA1 (plexin A1): Dworschak-Punetha neurodevelopmental syndrome (OMIM:619955, 1/7)
- SIAH1 (siah E3 ubiquitin protein ligase 1): Buratti-Harel syndrome (OMIM:619314, 1/5)
- ODC1 (ornithine decarboxylase 1): neurodevelopmental disorder with alopecia and brain abnormalities (OMIM:619075, 3/4); Global developmental delay-alopecia-macrocephaly-facial dysmorphism-structural brain anomalies syndrome (ORPHA:544488, frequent)
- ASXL2 (ASXL transcriptional regulator 2): Shashi-Pena syndrome (OMIM:617190, 3/6)
- PTEN (phosphatase and tensin homolog): macrocephaly-autism syndrome (OMIM:605309, 1/3)
- KMT5B (lysine methyltransferase 5B): intellectual developmental disorder, autosomal dominant 51 (OMIM:617788, 1/7)
- COL4A1 (collagen type IV alpha 1 chain): brain small vessel disease 1 with or without ocular anomalies (OMIM:175780, 6/6)
- MED16 (mediator complex subunit 16): Guillouet-Gordon syndrome (OMIM:621220, 3/20)
- ARHGEF15 (Rho guanine nucleotide exchange factor 15): brain small vessel disease 5 with osteoporosis (OMIM:621331, 7/7)
- H4C9 (H4 clustered histone 9): Tessadori-Van Haaften neurodevelopmental syndrome 4 (OMIM:619951, 1/2)
- PAFAH1B1 (platelet activating factor acetylhydrolase 1b regulatory subunit 1): Lissencephaly due to LIS1 mutation (ORPHA:95232, frequent); lissencephaly due to LIS1 mutation (OMIM:607432)
- H3-3A (H3.3 histone A): Bryant-Li-Bhoj neurodevelopmental syndrome 1 (OMIM:619720, 1/32)
- NGLY1 (N-glycanase 1): congenital disorder of deglycosylation 1 (OMIM:615273, 1/1)
- ALG2 (ALG2 alpha-1,3/1,6-mannosyltransferase): congenital disorder of glycosylation, type Ii (OMIM:607906, 1/3)
- ZSWIM6 (zinc finger SWIM-type containing 6): acromelic frontonasal dysostosis (OMIM:603671, 1/4)
- HTRA1 (HtrA serine peptidase 1): cerebral arteriopathy, autosomal dominant, with subcortical infarcts and leukoencephalopathy, type 2 (OMIM:616779)
- GLUL (glutamate-ammonia ligase): developmental and epileptic encephalopathy 116 (OMIM:620806, 5/7)
- RPL10 (ribosomal protein L10): intellectual developmental disorder, X-linked, syndromic 35 (OMIM:300998, 1/4)
- ZFX (zinc finger protein X-linked): intellectual developmental disorder, X-linked, syndromic 37 (OMIM:301118, 1/13)
- CLCN3 (Cl-/H+ antiporter 3): neurodevelopmental disorder with hypotonia and brain abnormalities (OMIM:619512, 1/9); neurodevelopmental disorder with seizures and brain abnormalities (OMIM:619517, 2/2)
- DCX (doublecortin): Lissencephaly type 1 due to doublecortin gene mutation (ORPHA:2148, occasional)

Identifier: HP:0012520
Synonyms: Dilated Virchow-Robin spaces; Perivascular spaces
Parent terms: is a Abnormal cerebral vascular morphology
